# PMC6704489 F3

Organism: Homo sapiens
Source: Enrichr library PFOCR Pathways 2023
Set type: genes read from a pathway figure of a published paper
Resource: https://pfocr.wikipathways.org/

Genes (27):
ATM BCR BIK BLNK BTK CD14 CD40 CNTF LAT LBP LCK LTA LTB LYN MIP NGF PLCG1 RELB SYK TIRAP TNF TRADD TRAF2 TRAF3 TRAF6
TRIM2 XIAP

Study: PMC6704489
